Organism: Homo sapiens
Source: miEAA, GO Annotations indirect mature

microRNAs (573):
hsa-let-7a-2-3p, hsa-let-7a-5p, hsa-let-7b-5p, hsa-let-7c-3p, hsa-let-7c-5p, hsa-let-7d-5p, hsa-let-7e-5p, hsa-let-7f-5p, hsa-let-7g-3p, hsa-let-7g-5p, hsa-let-7i-5p, hsa-miR-1-3p, hsa-miR-106b-5p, hsa-miR-107, hsa-miR-1180-3p, hsa-miR-1200, hsa-miR-1207-5p, hsa-miR-1208, hsa-miR-122-5p, hsa-miR-1224-3p, hsa-miR-1237-3p, hsa-miR-1237-5p, hsa-miR-1247-3p, hsa-miR-1248, hsa-miR-1249-5p,
hsa-miR-1252-3p, hsa-miR-1253, hsa-miR-125a-3p, hsa-miR-1260a, hsa-miR-1260b, hsa-miR-1270, hsa-miR-1273h-5p, hsa-miR-128-3p, hsa-miR-1290, hsa-miR-1295a, hsa-miR-1295b-3p, hsa-miR-1303, hsa-miR-1304-5p, hsa-miR-1306-5p, hsa-miR-130b-3p, hsa-miR-130b-5p, hsa-miR-132-3p, hsa-miR-1321, hsa-miR-1324, hsa-miR-139-5p, hsa-miR-142-5p, hsa-miR-143-5p, hsa-miR-149-3p, hsa-miR-150-5p, hsa-miR-152-5p,
hsa-miR-153-3p, hsa-miR-155-3p, hsa-miR-15a-3p, hsa-miR-15a-5p, hsa-miR-15b-5p, hsa-miR-16-1-3p, hsa-miR-16-5p, hsa-miR-17-3p, hsa-miR-17-5p, hsa-miR-181a-5p, hsa-miR-181b-5p, hsa-miR-181c-5p, hsa-miR-181d-5p, hsa-miR-182-3p, hsa-miR-1827, hsa-miR-185-5p, hsa-miR-186-5p, hsa-miR-18a-3p, hsa-miR-18a-5p, hsa-miR-18b-5p, hsa-miR-1908-5p, hsa-miR-1909-3p, hsa-miR-190a-3p, hsa-miR-1910-3p, hsa-miR-1910-5p,
hsa-miR-1915-5p, hsa-miR-193b-3p, hsa-miR-194-3p, hsa-miR-195-5p, hsa-miR-196a-5p, hsa-miR-196b-5p, hsa-miR-197-3p, hsa-miR-1972, hsa-miR-1976, hsa-miR-19a-5p, hsa-miR-19b-1-5p, hsa-miR-19b-2-5p, hsa-miR-200b-3p, hsa-miR-200c-3p, hsa-miR-202-3p, hsa-miR-203a-5p, hsa-miR-205-5p, hsa-miR-208a-3p, hsa-miR-208b-3p, hsa-miR-20a-5p, hsa-miR-211-3p, hsa-miR-212-5p, hsa-miR-216a-5p, hsa-miR-218-2-3p, hsa-miR-218-5p,
hsa-miR-221-3p, hsa-miR-222-5p, hsa-miR-2276-3p, hsa-miR-2355-3p, hsa-miR-23b-3p, hsa-miR-24-3p, hsa-miR-25-3p, hsa-miR-2682-5p, hsa-miR-26b-5p, hsa-miR-27a-3p, hsa-miR-27b-3p, hsa-miR-2861, hsa-miR-296-3p, hsa-miR-297, hsa-miR-299-5p, hsa-miR-29b-1-5p, hsa-miR-302c-3p, hsa-miR-3064-5p, hsa-miR-30a-3p, hsa-miR-30a-5p, hsa-miR-30b-3p, hsa-miR-30b-5p, hsa-miR-30c-1-3p, hsa-miR-30c-2-3p, hsa-miR-30c-5p,
hsa-miR-30d-3p, hsa-miR-30d-5p, hsa-miR-30e-3p, hsa-miR-30e-5p, hsa-miR-31-5p, hsa-miR-3116, hsa-miR-3119, hsa-miR-3121-5p, hsa-miR-3122, hsa-miR-3125, hsa-miR-3126-5p, hsa-miR-3127-3p, hsa-miR-3135b, hsa-miR-3145-5p, hsa-miR-3147, hsa-miR-3150b-3p, hsa-miR-3157-3p, hsa-miR-3160-5p, hsa-miR-3162-3p, hsa-miR-3167, hsa-miR-3176, hsa-miR-3180, hsa-miR-3180-3p, hsa-miR-3182, hsa-miR-3184-5p,
hsa-miR-3187-3p, hsa-miR-3188, hsa-miR-3190-3p, hsa-miR-3190-5p, hsa-miR-3191-5p, hsa-miR-3194-5p, hsa-miR-3196, hsa-miR-32-5p, hsa-miR-3202, hsa-miR-320a-3p, hsa-miR-320b, hsa-miR-320c, hsa-miR-324-3p, hsa-miR-324-5p, hsa-miR-329-3p, hsa-miR-329-5p, hsa-miR-330-3p, hsa-miR-335-5p, hsa-miR-33a-5p, hsa-miR-33b-5p, hsa-miR-340-5p, hsa-miR-342-3p, hsa-miR-34b-5p, hsa-miR-34c-3p, hsa-miR-34c-5p,
hsa-miR-361-5p, hsa-miR-3612, hsa-miR-3617-5p, hsa-miR-362-3p, hsa-miR-363-3p, hsa-miR-3649, hsa-miR-3652, hsa-miR-3655, hsa-miR-3662, hsa-miR-3663-5p, hsa-miR-3665, hsa-miR-3667-3p, hsa-miR-367-3p, hsa-miR-3674, hsa-miR-3677-5p, hsa-miR-3679-3p, hsa-miR-3680-3p, hsa-miR-3685, hsa-miR-3686, hsa-miR-3689a-3p, hsa-miR-3689b-3p, hsa-miR-3689c, hsa-miR-3689d, hsa-miR-369-3p, hsa-miR-3714,
hsa-miR-374a-3p, hsa-miR-374a-5p, hsa-miR-374b-5p, hsa-miR-375-3p, hsa-miR-378a-5p, hsa-miR-381-3p, hsa-miR-383-3p, hsa-miR-3907, hsa-miR-3909, hsa-miR-3913-5p, hsa-miR-3916, hsa-miR-3919, hsa-miR-3922-3p, hsa-miR-3924, hsa-miR-3926, hsa-miR-3927-3p, hsa-miR-3929, hsa-miR-3934-5p, hsa-miR-3935, hsa-miR-3941, hsa-miR-3942-5p, hsa-miR-3960, hsa-miR-423-3p, hsa-miR-423-5p, hsa-miR-4251,
hsa-miR-4267, hsa-miR-4268, hsa-miR-4270, hsa-miR-4279, hsa-miR-4284, hsa-miR-4286, hsa-miR-429, hsa-miR-4293, hsa-miR-4297, hsa-miR-4303, hsa-miR-431-5p, hsa-miR-4312, hsa-miR-432-5p, hsa-miR-4324, hsa-miR-4422, hsa-miR-4425, hsa-miR-4430, hsa-miR-4432, hsa-miR-4433b-5p, hsa-miR-4441, hsa-miR-4443, hsa-miR-4448, hsa-miR-4453, hsa-miR-4457, hsa-miR-4458,
hsa-miR-4467, hsa-miR-4471, hsa-miR-4473, hsa-miR-4475, hsa-miR-4476, hsa-miR-4478, hsa-miR-448, hsa-miR-4484, hsa-miR-4488, hsa-miR-4493, hsa-miR-449c-5p, hsa-miR-4500, hsa-miR-4501, hsa-miR-4504, hsa-miR-4505, hsa-miR-450a-1-3p, hsa-miR-450b-3p, hsa-miR-450b-5p, hsa-miR-4510, hsa-miR-4514, hsa-miR-4527, hsa-miR-4529-5p, hsa-miR-4531, hsa-miR-4533, hsa-miR-4538,
hsa-miR-454-5p, hsa-miR-455-3p, hsa-miR-4633-5p, hsa-miR-4634, hsa-miR-4646-3p, hsa-miR-4649-3p, hsa-miR-4650-5p, hsa-miR-4659a-3p, hsa-miR-4659b-3p, hsa-miR-4666a-5p, hsa-miR-4682, hsa-miR-4683, hsa-miR-4684-3p, hsa-miR-4688, hsa-miR-4692, hsa-miR-4697-5p, hsa-miR-4698, hsa-miR-4703-5p, hsa-miR-4705, hsa-miR-4716-3p, hsa-miR-4717-5p, hsa-miR-4719, hsa-miR-4722-3p, hsa-miR-4722-5p, hsa-miR-4723-5p,
hsa-miR-4728-5p, hsa-miR-4731-3p, hsa-miR-4732-5p, hsa-miR-4735-3p, hsa-miR-4736, hsa-miR-4738-5p, hsa-miR-4739, hsa-miR-4740-3p, hsa-miR-4742-3p, hsa-miR-4743-5p, hsa-miR-4747-5p, hsa-miR-4753-3p, hsa-miR-4756-5p, hsa-miR-4757-5p, hsa-miR-4763-3p, hsa-miR-4768-3p, hsa-miR-4768-5p, hsa-miR-4772-3p, hsa-miR-4778-3p, hsa-miR-4781-3p, hsa-miR-4784, hsa-miR-4789-5p, hsa-miR-4793-5p, hsa-miR-4796-3p, hsa-miR-4801,
hsa-miR-484, hsa-miR-485-5p, hsa-miR-486-3p, hsa-miR-488-3p, hsa-miR-491-3p, hsa-miR-495-3p, hsa-miR-497-3p, hsa-miR-498-5p, hsa-miR-5008-5p, hsa-miR-500a-3p, hsa-miR-500a-5p, hsa-miR-501-5p, hsa-miR-5011-5p, hsa-miR-504-3p, hsa-miR-505-3p, hsa-miR-507, hsa-miR-5087, hsa-miR-5088-3p, hsa-miR-5089-5p, hsa-miR-511-5p, hsa-miR-512-3p, hsa-miR-517a-3p, hsa-miR-517c-3p, hsa-miR-5186, hsa-miR-5189-3p,
hsa-miR-518a-5p, hsa-miR-5196-3p, hsa-miR-5196-5p, hsa-miR-5197-3p, hsa-miR-520f-3p, hsa-miR-520g-3p, hsa-miR-520h, hsa-miR-527, hsa-miR-532-3p, hsa-miR-539-5p, hsa-miR-542-3p, hsa-miR-544a, hsa-miR-544b, hsa-miR-545-3p, hsa-miR-548an, hsa-miR-548as-3p, hsa-miR-548au-3p, hsa-miR-548g-3p, hsa-miR-548q, hsa-miR-548s, hsa-miR-557, hsa-miR-5580-3p, hsa-miR-5580-5p, hsa-miR-5581-5p, hsa-miR-5584-5p,
hsa-miR-5586-5p, hsa-miR-5590-3p, hsa-miR-564, hsa-miR-567, hsa-miR-5681a, hsa-miR-5688, hsa-miR-5689, hsa-miR-569, hsa-miR-5690, hsa-miR-5691, hsa-miR-5695, hsa-miR-5698, hsa-miR-5701, hsa-miR-5704, hsa-miR-571, hsa-miR-577, hsa-miR-578, hsa-miR-5787, hsa-miR-579-3p, hsa-miR-580-3p, hsa-miR-580-5p, hsa-miR-584-5p, hsa-miR-597-3p, hsa-miR-600, hsa-miR-603,
hsa-miR-605-3p, hsa-miR-6077, hsa-miR-6079, hsa-miR-6080, hsa-miR-6127, hsa-miR-6129, hsa-miR-6130, hsa-miR-6133, hsa-miR-6134, hsa-miR-615-3p, hsa-miR-617, hsa-miR-620, hsa-miR-624-3p, hsa-miR-630, hsa-miR-636, hsa-miR-637, hsa-miR-640, hsa-miR-641, hsa-miR-6499-3p, hsa-miR-650, hsa-miR-6503-5p, hsa-miR-6504-3p, hsa-miR-6504-5p, hsa-miR-6511a-5p, hsa-miR-6513-5p,
hsa-miR-6515-5p, hsa-miR-652-3p, hsa-miR-659-5p, hsa-miR-660-3p, hsa-miR-661, hsa-miR-663a, hsa-miR-664b-3p, hsa-miR-665, hsa-miR-6720-3p, hsa-miR-6722-3p, hsa-miR-6727-3p, hsa-miR-6728-5p, hsa-miR-6730-5p, hsa-miR-6731-5p, hsa-miR-6736-3p, hsa-miR-6741-5p, hsa-miR-6743-5p, hsa-miR-6744-3p, hsa-miR-6746-5p, hsa-miR-6747-3p, hsa-miR-6750-5p, hsa-miR-6753-3p, hsa-miR-6754-5p, hsa-miR-6756-3p, hsa-miR-676-3p,
hsa-miR-6760-3p, hsa-miR-6760-5p, hsa-miR-6765-3p, hsa-miR-6768-3p, hsa-miR-6770-5p, hsa-miR-6771-3p, hsa-miR-6771-5p, hsa-miR-6772-3p, hsa-miR-6776-3p, hsa-miR-6777-5p, hsa-miR-6778-3p, hsa-miR-6779-5p, hsa-miR-6780a-5p, hsa-miR-6785-5p, hsa-miR-6787-3p, hsa-miR-6787-5p, hsa-miR-6788-5p, hsa-miR-6790-3p, hsa-miR-6794-5p, hsa-miR-6795-3p, hsa-miR-6797-5p, hsa-miR-6798-5p, hsa-miR-6799-5p, hsa-miR-6805-3p, hsa-miR-6808-5p,
hsa-miR-6809-3p, hsa-miR-6814-5p, hsa-miR-6816-5p, hsa-miR-6817-3p, hsa-miR-6821-3p, hsa-miR-6822-5p, hsa-miR-6825-5p, hsa-miR-6826-3p, hsa-miR-6826-5p, hsa-miR-6830-3p, hsa-miR-6831-5p, hsa-miR-6832-5p, hsa-miR-6833-3p, hsa-miR-6833-5p, hsa-miR-6834-5p, hsa-miR-6835-3p, hsa-miR-6838-3p, hsa-miR-6840-3p, hsa-miR-6842-3p, hsa-miR-6846-5p, hsa-miR-6848-5p, hsa-miR-6849-3p, hsa-miR-6851-5p, hsa-miR-6852-3p, hsa-miR-6852-5p,
hsa-miR-6858-3p, hsa-miR-6859-5p, hsa-miR-6866-5p, hsa-miR-6868-3p, hsa-miR-6869-5p, hsa-miR-6870-5p, hsa-miR-6873-3p, hsa-miR-6873-5p, hsa-miR-6875-3p, hsa-miR-6875-5p, hsa-miR-6876-5p, hsa-miR-6878-3p, hsa-miR-6880-5p, hsa-miR-6882-3p, hsa-miR-6883-3p, hsa-miR-6883-5p, hsa-miR-6884-5p, hsa-miR-6885-3p, hsa-miR-6886-3p, hsa-miR-6887-3p, hsa-miR-6889-5p, hsa-miR-6890-3p, hsa-miR-6892-5p, hsa-miR-6893-5p, hsa-miR-7-1-3p,
hsa-miR-7-2-3p, hsa-miR-7-5p, hsa-miR-708-3p, hsa-miR-708-5p, hsa-miR-7106-5p, hsa-miR-7107-3p, hsa-miR-7110-3p, hsa-miR-7111-5p, hsa-miR-7114-5p, hsa-miR-7160-5p, hsa-miR-7162-3p, hsa-miR-744-5p, hsa-miR-764, hsa-miR-766-3p, hsa-miR-766-5p, hsa-miR-769-3p, hsa-miR-7847-3p, hsa-miR-7854-3p, hsa-miR-7975, hsa-miR-7977, hsa-miR-8059, hsa-miR-8063, hsa-miR-8065, hsa-miR-8071, hsa-miR-8072,
hsa-miR-8084, hsa-miR-8085, hsa-miR-8087, hsa-miR-8485, hsa-miR-874-3p, hsa-miR-874-5p, hsa-miR-876-3p, hsa-miR-876-5p, hsa-miR-877-5p, hsa-miR-887-5p, hsa-miR-9-5p, hsa-miR-92a-1-5p, hsa-miR-92a-3p, hsa-miR-92b-3p, hsa-miR-93-3p, hsa-miR-935, hsa-miR-938, hsa-miR-940, hsa-miR-942-5p, hsa-miR-95-5p, hsa-miR-9500, hsa-miR-98-5p, hsa-miR-99a-5p

microRNA set: cell body (GO:0044297)
